GO term: lipoteichoic acid binding
Species: Homo sapiens
Database: Gene Ontology annotations
Description: Binding to lipoteichoic acid.
Identifier: GO:0070891
Parent terms: is a carbohydrate derivative binding
Aspect: molecular function
Evidence codes: IDA direct assay; IEA electronic annotation; IMP mutant phenotype

Genes annotated directly (6):
- CD14 (CD14 molecule): enables, IDA PMID:12594207
- LBP (lipopolysaccharide binding protein): enables, IDA PMID:12594207
- NLRP6 (NLR family pyrin domain containing 6): enables, IDA PMID:30392956; IDA PMID:33377178; IDA PMID:34678144; IEA
- CD6 (CD6 molecule): enables, IMP PMID:17601777
- TREM2 (triggering receptor expressed on myeloid cells 2): enables, IEA
- DMBT1 (deleted in malignant brain tumors 1): enables, IDA PMID:19189310
